abnormal epidermis stratum basale morphology
Mus musculus, Mouse Genome Informatics, Mammalian Phenotype annotations of single-gene genotypes

any structural anomaly of the deepest layer of the epidermis, which is composed of dividing stem cells and anchoring cells

Identifier: MP:0001231
Synonyms: abnormal basal cell layer morphology; abnormal basal layer morphology; abnormal columnar layer morphology; abnormal germinative layer morphology; abnormal palisade layer morphology; abnormal stratum basale epidermis morphology
Parent terms: is a abnormal epidermal layer morphology
Child terms with annotated genes: absent epidermis stratum basale (1); thin epidermis stratum basale (1); thick epidermis stratum basale (4)

Genes whose perturbation gives this phenotype (33):
- Abca12 (ATP-binding cassette, sub-family A member 12): Abca12<el12>/Abca12<el12> PMID:18802465; Abca12<smsk>/Abca12<smsk> PMID:27551807
- Acp2 (acid phosphatase 2, lysosomal): Acp2<nax>/Acp2<nax> PMID:15503243
- Aldh3a2 (aldehyde dehydrogenase family 3, subfamily A2): Aldh3a2<tm1b(EUCOMM)Wtsi>/Aldh3a2<tm1b(EUCOMM)Wtsi> PMID:27053112
- Brca2 (breast cancer 2, early onset): Brca2<tm1Cbl>/Brca2<tm1Cbl> PMID:9398843
- Cd34 (CD34 antigen): Cd34<tm1Szk>/Cd34<tm1Szk> PMID:17483328
- Chuk (conserved helix-loop-helix ubiquitous kinase): Chuk<tm1Aki>/Chuk<tm1Aki> PMID:10195895; Chuk<tm1.1Mpa>/Chuk<tm1.1Mpa> PMID:17351639
- Ctsl (cathepsin L): Ctsl<tm1Cptr>/Ctsl<tm1Cptr> PMID:11023992
- Cyp26b1 (cytochrome P450, family 26, subfamily b, polypeptide 1): Cyp26b1<tm1Hmd>/Cyp26b1<tm1Hmd> PMID:22366455
- Cyp7a1 (cytochrome P450, family 7, subfamily a, polypeptide 1): Cyp7a1<tm1Rus>/Cyp7a1<tm1Rus> PMID:8663429
- Egfr (epidermal growth factor receptor): Egfr<tm1Rdk>/Egfr<tm1Rdk> PMID:7630400
- Fgfr2 (fibroblast growth factor receptor 2): Fgfr2<tm1.1Dsn>/Fgfr2<tm1.1Dsn> PMID:10631169; Fgfr2<tm3Dsn>/Fgfr2<tm3Dsn> PMID:14530295; Fgfr2<tm3Ewj>/Fgfr2<+> PMID:22585574
- Foxn1 (forkhead box N1): Foxn1<nu>/Foxn1<nu> PMID:2288204
- Gli3 (GLI-Kruppel family member GLI3): Gli3<Xt-J>/Gli3<Xt-J> PMID:16720875
- Grhl3 (grainyhead like transcription factor 3): Grhl3<tm1Bogi>/Grhl3<tm1Bogi> PMID:16949565
- Ikbkg (inhibitor of kappaB kinase gamma): Ikbkg<tm1Mpa>/Ikbkg<+> PMID:10911992
- Irf6 (interferon regulatory factor 6): Irf6<tm1Mjd>/Irf6<tm1Mjd> PMID:17041603
- Itgb4 (integrin beta 4): Itgb4<tm1Efu>/Itgb4<tm1Efu> PMID:8707838
- Krt10 (keratin 10): Krt10<tm1Tmm>/Krt10<tm1Tmm> PMID:8603923
- Krt14 (keratin 14): Krt14<tm1Efu>/Krt14<tm1Efu> PMID:7539810
- Krt76 (keratin 76): Krt76<tm1a(KOMP)Wtsi>/Krt76<tm1a(KOMP)Wtsi> PMID:24721909
- Lama3 (laminin, alpha 3): Lama3<tm1Crt>/Lama3<tm1Crt> PMID:10366601
- Lmna (lamin A): Lmna<Dhe>/Lmna<Dhe> PMID:20376364
- Lrig1 (leucine-rich repeats and immunoglobulin-like domains 1): Lrig1<tm1a(EUCOMM)Wtsi>/Lrig1<tm1a(EUCOMM)Wtsi> PMID:24721909
- Mapk8 (mitogen-activated protein kinase 8): Mapk8<tm1Flv>/Mapk8<tm1Flv> PMID:15375216
- Morf4l1 (mortality factor 4 like 1): Morf4l1<tm1Kto>/Morf4l1<tm1Kto> PMID:15798182
- Nfkbia (nuclear factor of kappa light polypeptide gene enhancer in B cells inhibitor, alpha): Nfkbia<tm1Bal>/Nfkbia<tm1Bal> PMID:7590249
- Nsun2 (NOL1/NOP2/Sun domain family member 2): Nsun2<tm1a(EUCOMM)Wtsi>/Nsun2<tm1a(EUCOMM)Wtsi> PMID:24721909
- Plec (plectin): Plec<tm1Gwi>/Plec<tm1Gwi> PMID:9389647; Plec<tm2Gwi>/Plec<tm2Gwi> PMID:9389647
- Sav1 (salvador family WW domain containing 1): Sav1<tm1Dlim>/Sav1<tm1Dlim> PMID:18369314
- Sfn (stratifin): Sfn<Er>/Sfn<Er> PMID:479550; Sfn<Er>/Sfn<Er> PMID:6746880
- Sharpin (SHANK-associated RH domain interacting protein): Sharpin<cpdm>/Sharpin<cpdm> PMID:8362989
- Sufu (SUFU negative regulator of hedgehog signaling): Sufu<tm1Rto>/Sufu<+> PMID:16459298
- Trp63 (transformation related protein 63): Trp63<tm2.2Elrf>/Trp63<tm2.2Elrf> PMID:24449888; Trp63<tm2.2Elrf>/Trp63<+> PMID:24449888

Further genes annotated to more specific terms (3):
Cd109, Nin, Sgpp1
